Kinome_3027
Homo sapiens, DSigDB

Evidence: kinase inhibitor profiling, Roche panel

Targets (2):
- MAPK9 (mitogen-activated protein kinase 9): Ki 3.16228 nM
- MAPK8 (mitogen-activated protein kinase 8): Ki 3.16228 nM
